Disease: alpha-N-acetylgalactosaminidase deficiency type 3
Species: Homo sapiens
Database: GenCC gene-disease validity submissions
Identifier: MONDO:0019264

Genes (1):
- NAGA (alpha-N-acetylgalactosaminidase): supportive (autosomal recessive, Orphanet)
